# Subcapsular cataract

Organism: Homo sapiens
Source: DisGeNET, all sources
Class: Acquired Abnormality

Score 0.3 or more (1):
ABHD12

Score 0.1 to 0.3 (12):
ARL3, CYP1B1, FOXC1, FOXE3, LRP5, OAT, PAX6, PITX2, ALMS1, FZD4, ABHD5, UNC45B

Score below 0.1, mostly text-mined (4):
- ACTB (actin beta)
- TGFB1 (transforming growth factor beta 1)
- CCN2 (cellular communication network factor 2)
- ALDH18A1 (aldehyde dehydrogenase 18 family member A1)

UMLS: C0235259
